# prostaglandin biosynthetic process

Organism: Homo sapiens
Source: Gene Ontology annotations
Aspect: biological process
Evidence codes: IBA biological aspect of ancestor; IDA direct assay; IEA electronic annotation; IMP mutant phenotype; ISS sequence or structural similarity; NAS non-traceable author statement

The chemical reactions and pathways resulting in the formation of prostaglandins, any of a group of biologically active metabolites which contain a cyclopentane ring.

Genes annotated directly (16):
- PTGES (prostaglandin E synthase): involved in, IDA PMID:18682561; IBA; IEA
- PLA2G4A (phospholipase A2 group IVA): involved in, IMP PMID:18451993; IDA PMID:27642067; IEA
- PTGS1 (prostaglandin-endoperoxide synthase 1): involved in, ISS; IEA
- MIF (macrophage migration inhibitory factor): involved in, IDA PMID:12782713
- PTGS2 (prostaglandin-endoperoxide synthase 2): involved in, NAS PMID:20448152; IDA PMID:27642067; ISS; IEA
- PNPLA8 (patatin like domain 8, phospholipase A2): involved in, IDA (has output prostaglandin E2) PMID:15695510
- PRXL2B (peroxiredoxin like 2B): involved in, ISS; IBA; IEA; ISS PMID:18006499
- SIGMAR1 (sigma receptor chaperone 1): involved in, IEA
- TBXAS1 (thromboxane A synthase 1): involved in, IMP PMID:11097184
- PTGDS (prostaglandin D2 synthase): involved in, IDA PMID:20347284; IDA PMID:20667974; ISS; IEA
- DAGLB (diacylglycerol lipase beta): involved in, ISS; IEA
- PLA2G10 (phospholipase A2 group X): involved in, IEA
- PTGIS (prostaglandin I2 synthase): involved in, IDA PMID:15115769; IDA (has output prostaglandin I2) PMID:20122998; IDA (has output prostaglandin I2) PMID:21296955; IEA; 1 more
- PTGES3 (prostaglandin E synthase 3): involved in, IDA PMID:10922363; IBA; IEA
- PTGES2 (prostaglandin E synthase 2): involved in, IEA
- CD74 (CD74 molecule): involved in, IDA PMID:12782713

Further genes annotated to more specific terms (2):
- CTHRC1 (collagen triple helix repeat containing 1)
- HPGDS (hematopoietic prostaglandin D synthase)

Identifier: GO:0001516
Synonyms: prostaglandin anabolism; prostaglandin biosynthesis; prostaglandin formation; prostaglandin synthesis
Parent terms: is a prostaglandin metabolic process; is a prostanoid biosynthetic process
Child terms with annotated genes: cyclooxygenase pathway (11)
